GO term: non-canonical inflammasome complex assembly
Species: Homo sapiens
Database: Gene Ontology annotations
Description: The aggregation, arrangement and bonding together of a set of components to form a non-canonical inflammasome complex.
Identifier: GO:0160075
Parent terms: is a protein-containing complex assembly
Aspect: biological process
Evidence codes: IDA direct assay; IEA electronic annotation; ISS sequence or structural similarity; TAS traceable author statement

Genes annotated directly (4):
- NR4A1 (nuclear receptor subfamily 4 group A member 1): involved in, ISS; IEA
- CASP4 (caspase 4): involved in, IDA PMID:25119034; IDA PMID:26375003; IDA PMID:31268602; IDA PMID:32510692; 4 more
- GBP1 (guanylate binding protein 1): involved in, IDA (part of defense response to bacterium) PMID:31268602; IDA PMID:32510692; IDA PMID:32581219
- CASP5 (caspase 5): involved in, TAS
